# AKT2 (AKT serine/threonine kinase 2)

Organism: Homo sapiens
Source: KEA3, GTEx.coexp library
Content: genes co-expressed with the kinase across GTEx samples

Co-expressed genes (300):
ABCC10, ACAD8, ACIN1, AFAP1L2, AFG3L1P, AGAP6, AKAP8L, AMT, ANKRD20A8P, ANKS6, APBB3, ARVCF, ATG4B, ATN1, ATXN7L2, BEND7, BMP8A, BRD2, C10orf95-AS1, C16orf89, CABIN1, CCDC183-AS1, CCDC57, CCNL2, CDK10,
CDK5RAP3, CEP95, CIRBP, CLK2, CNOT3, COL23A1, COL4A3, COQ4, CPSF7, CRAMP1, CROCCP3, CRYGN, CUL7, D2HGDH, DCAF8, DDX17, DDX31, DDX39B, DDX56, DGCR8, DIO1, DMAP1, DPH7, E4F1, ECHDC2,
EME2, ENTREP1, EOLA1-DT, EOLA2-DT, EP400, EPM2AIP1, EPOR, FAAP100, FAHD2A, FASTK, FCSK, FHIP2B, FOXE1, FRMPD3, GBF1, GFOD3P, GGA2, GIGYF1, GLCCI1, GMEB2, GOLGA8A, GOLGA8B, GOLGA8M, GRK1, GSE1,
GTF2H4, GTF3C5, HAUS5, HDAC6, HEMK1, HHEX, HIRA, HOOK2, HOOK3, HSF4, IFT140, ILF3, ING5, INPP5J, INTS11, ITFG2, IYD, KATNIP, KCNC3, KCNJ16, KDM4B, KLF3-AS1, KLHL14, KMT5B, LCN12,
LENG8, LINC00896, LINC01089, LINC01508, LINC01571, LINC01886, LINC02036, LIPG, LNCNEF, LRRC75B, LUC7L, LUC7L3, MALAT1, MAMDC4, MAN2C1, MATCAP1, MAU2, MBD6, MC1R, METTL25B, METTL3, MHENCR, MIB2, MIR3907, MORN1,
MRNIP, MROH1, MRPS25, MSANTD2, MTA1, MTERF2, MTERF4, MUTYH, MZF1, NAA40, NEURL4, NFRKB, NINL, NKTR, NKX2-1, NKX2-1-AS1, NPEPL1, NR2C1, NSUN5P1, OBSL1, OGFOD3, OSGEP, PABPC1L, PABPN1, PAN2,
PARP6, PATZ1, PAX8, PBX4, PCED1A, PDE8B, PHC1, PI4KB, PIDD1, PILRB, PKHD1L1, PLA2G4B, PLA2G6, PLCG1, PLEKHD1, PLEKHG4B, PLVAP, PNISR, PNN, POGZ, POLI, PPIL2, PPP1R13B, PPP6R2, PPP6R3,
PRPF3, PRPF40B, PRTG, PSMA3-AS1, PTCSC2, PTPN23, QTRT1, RAB11B, RAD51-AS1, RBM10, RBM19, RBM39, RBM5, RCOR3, RECQL5, REV1, RGL3, RHOT2, RIC3, RING1, RMST, RNF139-DT, RNPC3, RTEL1, RXRB,
SAFB2, SALL4, SCRN2, SDR39U1, SETD5, SH2B1, SH3BP5-AS1, SHISA2, SLC25A29, SLC25A42, SLC26A4, SLC26A7, SLC4A5, SLC5A8, SMARCC2, SMPD4, SNHG19, SNRNP70, SPG7, SRCAP, SRRM2, SRSF5, STAG3L5P, SUCNR1, SYNE4,
SZT2, TARBP2, TBCD, TCERG1L, TCERG1L-AS1, TDRP, TG, THOC1, THUMPD3-AS1, TLE2, TMED4, TMEM120B, TMEM147-AS1, TMEM50B, TPCN1, TPO, TRIM52, TRMT9B, TSC1, TSC2, TSHR, TUBGCP6, TUT4, U2AF1L4, UBA1,
UCKL1, UNK, USP20, USP40, USP49, VEGFA, VPS52, WBP1, WDR27, WDR33, WDR59, WDR6, WDR72, WDR73, YY1, ZBTB46, ZC3H11A, ZMAT1, ZNF114, ZNF133, ZNF135, ZNF140, ZNF182, ZNF211, ZNF248,
ZNF250, ZNF251, ZNF274, ZNF334, ZNF418, ZNF436-AS1, ZNF493, ZNF512B, ZNF518A, ZNF551, ZNF577, ZNF594, ZNF605, ZNF606, ZNF692, ZNF75A, ZNF76, ZNF767P, ZNF776, ZNF780B, ZNF793, ZNF804B, ZNF83, ZNF862, ZNF875
